microRNA set: BTRC
Species: Homo sapiens
Database: miEAA, NPInter mature

microRNAs (42):
- hsa-miR-4274
- hsa-miR-515-3p
- hsa-miR-449c-3p
- hsa-miR-16-1-3p
- hsa-miR-4310
- hsa-miR-520c-3p
- hsa-miR-603
- hsa-miR-7-1-3p
- hsa-miR-519b-3p
- hsa-miR-556-3p
- hsa-miR-885-3p
- hsa-miR-149-3p
- hsa-miR-522-3p
- hsa-miR-518f-3p
- hsa-miR-433-3p
- hsa-miR-93-3p
- hsa-miR-1252-5p
- hsa-miR-891b
- hsa-miR-452-3p
- hsa-miR-185-3p
- hsa-miR-1285-3p
- hsa-miR-610
- hsa-miR-660-5p
- hsa-miR-1279
- hsa-miR-103a-2-5p
- hsa-miR-523-3p
- hsa-miR-526a-5p
- hsa-miR-519a-3p
- hsa-miR-362-3p
- hsa-miR-518e-3p
- hsa-miR-136-3p
- hsa-miR-612
- hsa-miR-519c-3p
- hsa-miR-150-3p
- hsa-miR-499a-3p
- hsa-miR-1270
- hsa-miR-3130-3p
- hsa-miR-1236-3p
- hsa-miR-3156-5p
- hsa-miR-330-3p
- hsa-miR-182-3p
- hsa-miR-518d-3p
